TBA (M79)
Homo sapiens, Blood transcription modules (Li and others, 2014)

Genes (10):
- FAM20C (FAM20C golgi associated secretory pathway kinase)
- CXCL3 (C-X-C motif chemokine ligand 3)
- AQP9 (aquaporin 9)
- TFEC (transcription factor EC)
- SULF2 (sulfatase 2)
- DPYD (dihydropyrimidine dehydrogenase)
- RNASE4 (ribonuclease A family member 4)
- TBXAS1 (thromboxane A synthase 1)
- MGAM (maltase-glucoamylase)
- ANPEP (alanyl aminopeptidase, membrane)
